Organism: Mus musculus
Source: miEAA, miRTarBase mature

microRNAs (1):
mmu-miR-324-3p

microRNA set: Zfp414
